Structure: H2L.ppp
Species: Caenorhabditis elegans
Database: WormBase anatomy annotations
Description: post-embryonic cell of pedigree H2L.ppp
Identifier: WBbt:0007155
Parent terms: is a post-embryonic cell

Genes expressed here (2):
- lin-42 (PAS domain-containing protein;Period protein homolog lin-42): WBPaper00003729
- lon-3 (Cuticle collagen lon-3): WBPaper00005272
